Organism: Homo sapiens
Source: DoRothEA
Confidence scale: A (highest, curated) to E (lowest, predicted from motifs or co-expression)

Confidence C, positive mode of regulation (39):
- MTSS1 (MTSS I-BAR domain containing 1)
- SIX1 (SIX homeobox 1)
- CLDN14 (claudin 14)
- KIAA1217 (KIAA1217)
- ETV1 (ETS variant transcription factor 1)
- CNTN5 (contactin 5)
- ITPR1 (inositol 1,4,5-trisphosphate receptor type 1)
- ZNF423 (zinc finger protein 423)
- ETV6 (ETS variant transcription factor 6)
- RIMS2 (regulating synaptic membrane exocytosis 2)
- ZBTB7C (zinc finger and BTB domain containing 7C)
- DCLK1 (doublecortin like kinase 1)
- TTC39B (tetratricopeptide repeat domain 39B)
- NRG1 (neuregulin 1)
- SYNE1 (spectrin repeat containing nuclear envelope protein 1)
- FGFR2 (fibroblast growth factor receptor 2)
- GALNT10 (polypeptide N-acetylgalactosaminyltransferase 10)
- KAZN (kazrin, periplakin interacting protein)
- CPNE4 (copine 4)
- CCDC80 (coiled-coil domain containing 80)
- ZMIZ1 (zinc finger MIZ-type containing 1)
- DPP6 (dipeptidyl peptidase like 6)
- CTNNA2 (catenin alpha 2)
- DOCK9 (dedicator of cytokinesis 9)
- GSE1 (Gse1 coiled-coil protein)
- TRAPPC9 (trafficking protein particle complex subunit 9)
- NEDD4L (NEDD4 like E3 ubiquitin protein ligase)
- FRMD4B (FERM domain containing 4B)
- THSD4 (thrombospondin type 1 domain containing 4)
- CLVS1 (clavesin 1)
- CABLES1 (Cdk5 and Abl enzyme substrate 1)
- LTBP1 (latent transforming growth factor beta binding protein 1)
- PRKCH (protein kinase C eta)
- FBLN1 (fibulin 1)
- TBC1D1 (TBC1 domain family member 1)
- NRXN1 (neurexin 1)
- KANK1 (KN motif and ankyrin repeat domains 1)
- MYCBP2 (MYC binding protein 2)
- COL13A1 (collagen type XIII alpha 1 chain)

Transcription factor: SIX2 (SIX homeobox 2)
